negative regulation of translational initiation
Xenopus laevis, Gene Ontology annotations

Any process that stops, prevents, or reduces the frequency, rate or extent of translational initiation.

Identifier: GO:0045947
Synonyms: down regulation of translational initiation; down-regulation of translational initiation; downregulation of translational initiation
Parent terms: is a regulation of translational initiation; is a negative regulation of translation
Regulates: negatively regulates translational initiation
Child terms with annotated genes: negative regulation of translational initiation in response to stress (1)
Aspect: biological process
Evidence codes: IEA electronic annotation; ISS sequence or structural similarity

Genes annotated directly (4):
- ago2.L (argonaute 2, RISC catalytic component L homeolog): acts upstream of or within, ISS; IEA
- fmr1.L (fragile X messenger ribonucleoprotein 1 L homeolog): acts upstream of or within, ISS
- fmr1.S (fragile X messenger ribonucleoprotein 1 S homeolog): acts upstream of or within, ISS
- tpr.S (translocated promoter region, nuclear basket protein S homeolog): acts upstream of or within, ISS

Genes annotated directly: acts upstream of or within, IEA (5):
ago2.S, eif4ebp2.L, eif4ebp2.S, paip2b.L, paip2b.S

Further genes annotated to more specific terms (1):
eif2s1.S
